Organism: Schizosaccharomyces pombe
Source: PomBase single-locus phenotype annotations

Genes whose perturbation gives this phenotype (1):
- klp2 (kinesin-14 family minus-end directed microtubule motor Klp2): klp2delta (deletion, microscopy) PMID:18256284

Phenotype: decreased kinetochore microtubule depolymerization during mitotic metaphase chromosome recapture
A cellular process phenotype observed in the vegetative growth phase of the life cycle in which mitotic spindle kinetochore microtubule depolymerization, occurs to a lesser extent than normal during mitotic chromosome recapture.
Identifier: FYPO:0005363
Synonyms: decreased kinetochore microtubule depolymerisation during mitotic metaphase chromosome recapture; decreased kinetochore microtubule depolymerization chromosome recapture during mitotic metaphase; decreased kinetochore microtubule depolymerization during kinetochore retrieval in mitotic metaphase; decreased kinetochore microtubule depolymerization during mitotic metaphase chromosome recapture during vegetative growth; decreased mitotic spindle kinetochore microtubule depolymerization during chromosome recapture; decreased mitotic spindle kinetochore microtubule depolymerization during kinetochore retrieval
Parent terms: is a decreased mitotic spindle microtubule depolymerization; is a abnormal mitotic metaphase chromosome recapture
